iron ion import across plasma membrane
Macaca mulatta, Gene Ontology annotations

The directed movement of iron ions from outside of a cell, across the plasma membrane and into the cytosol.

Identifier: GO:0098711
Synonyms: iron ion import into cell
Parent terms: is a iron import into cell; is a iron ion transmembrane transport; is a inorganic cation import across plasma membrane
Aspect: biological process
Evidence codes: IEA electronic annotation

Genes annotated directly (1):
- SLC39A8 (solute carrier family 39 member 8): involved in, IEA
